# plasma membrane proton-transporting V-type ATPase complex

Organism: Macaca mulatta
Source: Gene Ontology annotations
Aspect: cellular component
Evidence codes: IBA biological aspect of ancestor

A proton-transporting two-sector ATPase complex found in the plasma membrane.

Genes annotated directly (1):
- ATP6V0D2 (ATPase H+ transporting V0 subunit d2): part of, IBA

Identifier: GO:0033181
Synonyms: plasma membrane hydrogen ion-transporting ATPase
Parent terms: is a proton-transporting V-type ATPase complex; is a plasma membrane protein complex
